Gene list: hsa-miR-548a-5p
Species: Homo sapiens
Database: Harmonizome dataset TargetScan Predicted Conserved microRNA Targets
Link: http://www.targetscan.org/cgi-bin/targetscan/vert_70/targetscan.cgi?mirg=hsa-miR-548a-5p
Set type: microRNA
Association: target gene-microRNA associations predicted using conserved miRNA seed sequences
Measurement: association by computational motif search

Genes (665):
DBI, ARID2, ARHGAP42, ADGRB3, NR3C2, RALA, HECA, ZDHHC20, CCDC117, NTF3, WDR47, ANKH, SETD2, U2AF2, UQCRB, SDF4, NOTUM, TOLLIP, MOSPD1, MAB21L2, CECR2, LRRC4B, BEND7, NFAT5, LACTB2,
MAST3, CLIP4, NCOA5, UBE2A, ME1, SRI, ACTN4, BTG2, PRRC1, PPARG, OAZ1, TMEM135, GPR155, CEP120, ATXN2, NFKB1, LEF1, MKRN2, IGSF11, EPHA3, SPTBN1, RETREG1, SON, CBX3, LRRTM3,
PREX1, BTC, POPDC1, MIDEAS, RHOT1, GRB10, MAPK6, ANKRD10, TCF12, CCNT2, NRXN1, HMGN2, CSNK1E, ANAPC1, ACSL6, CELF1, TOR1AIP1, MAML1, FAM114A1, TCEAL8, RAB1A, STYX, CHD9, LARP4, DDIT4,
RPS6KA6, BCL2L2, TLK2, RHOBTB1, MYCN, GCC2, BTG3, RGPD4, RALGPS1, KLHL36, TUT7, FCGR2B, CCNA2, METAP1, ARMCX3, SH3BGRL, RGPD8, TMF1, C6orf89, PIGX, MKLN1, C8orf34, KLF15, CCNB1, FAM135A,
ATXN2L, MIER1, LRP1B, CNIH1, PIAS1, SOX5, FOXA1, ACAP2, GNPTAB, PIAS3, ABHD2, FZD7, UBE4A, TAF4, NEDD4L, POLR2H, LMX1A, ZBTB11, SPOCK3, TTC13, SEMA3C, DLGAP2, MAGT1, RESF1, PPP1R27,
IRS1, NAA15, MECP2, UGDH, TCAF1, SPAG9, MRPS23, PRKCI, HTR4, CCP110, ZNF654, MMUT, CDH17, LSAMP, IVNS1ABP, GTF2E2, PPP1R2, HMBOX1, NEGR1, GNA13, KLF9, MBNL2, PARP8, NIPA2, LRIG1,
SLC6A14, PRPF40A, MAFB, BAZ2B, ADK, PITX2, PXDN, THSD7A, CDC42BPB, ZNF608, ELL2, SOX18, RRAGD, ASXL2, SREK1, ZNF503, ILF3, LHX2, EGR1, SAMTOR, NAV3, SEC61A2, PAIP2B, TXLNG, ANP32B,
TXNDC15, DLG5, PROM1, AHSA2P, SLC24A3, MEIS2, FLT1, SESTD1, GABPA, SMCHD1, FAM193B, RMND5A, REV3L, ARL6IP6, HIVEP2, LYSMD4, CYP3A4, RGS7BP, KHSRP, ADARB1, OSBPL2, ZCCHC10, ATXN7, CNR1, U2SURP,
TIFAB, TOMM20, CHTOP, PRDM1, MTF1, ELOA, DIS3, FLYWCH2, ZDHHC21, TMED7, ADAMTS9, RIMS1, TTC39C, SRSF3, TCF24, DMC1, XPNPEP3, S1PR1, BOD1L1, DSTN, TRA2B, SLC30A5, EP300, HNRNPDL, FAXC,
ZCCHC8, SLC1A3, ZNF395, ASCL1, CAV1, TRPC1, CAMSAP2, TOP2A, ADAMTS17, KRIT1, PROSER1, PTPRG, JAZF1, EEA1, CRACD, SECISBP2L, FAM133A, SH2D1A, COMMD3-BMI1, BMI1, ETF1, IGSF3, NOVA1, PIGW, CEP350,
SFMBT2, SERINC5, SOX14, UBQLN2, FMNL2, NOL4, FLRT3, HOXB3, TIMM17A, FOXG1, BRD1, KLHDC10, RAB2A, DIP2B, PPP4R4, PSMG1, RYR3, NLK, SERBP1, TMEM255A, ZFTA, PPP3R1, PAPOLG, MATR3, DVL3,
ZFYVE26, SEL1L3, ARCN1, RASSF8, KITLG, LY75, NEFM, RIC1, PLEKHA8, OSR1, DOCK2, MCC, NUDT21, CNTLN, YME1L1, GPD2, MAML3, FAM13B, TADA1, JARID2, CACNA2D3, LRP2, SMOC2, SUPT7L, CISD2,
FGF5, PGCKA1, GRIP1, CTDSPL2, FLVCR2, TNKS2, RHOBTB3, ANGEL2, PPP5C, PRNP, BRD3, RGMB, PDCD6, INTS6, RAB6B, AUTS2, UBE2K, FZD3, HDAC4, CHD5, LRRC8D, STAT3, SLC7A8, CAB39, HYCC1,
CD81, PKD2, CCNG2, CDS1, MAPRE1, REEP5, RAB11A, CADM1, SMAD1, IL7, HOXB8, CDIN1, ADAMTS1, PLPP5, ZSWIM6, ZCCHC14, ATAD2, IL11, PRKAG2, CSNK1D, EIF4H, MKX, C6orf120, CLCA2, UBE2D2,
DDX5, DUSP7, WASF2, RFC5, NOTCH2, CELF5, KCNJ3, SP3, N4BP2, MATN1, TM9SF3, PEX11B, CLEC4D, MEX3D, MBNL1, TNS1, RHOQ, GSE1, ATG13, IPMK, EPDR1, VDR, TNRC6C, INSM1, CEP19,
SIX4, PRKAA1, CPSF6, METTL8, TNFRSF19, HLTF, NFYB, TFAP2A, OSBPL11, USP25, KCMF1, PPHLN1, OTUD6B, CHURC1, GAS7, BCL2L13, IPO11, TMX3, FAT4, ARHGEF3, ZC3H6, SERTAD4, PCLO, LRRC56, PPM1L,
NDC1, MPRIP, GLYATL3, PLCXD3, CCDC89, BRWD1, LCP1, ACSL3, KAT6A, ZFPM2, BTF3L4, VPS26A, NAP1L1, RPGRIP1L, RAI14, MGAT4B, STT3A, GK, BAX, PRELID3B, PTGFRN, GJC1, ZIC1, MBD2, ZBTB44,
MBLAC2, NACC2, ZFR, IGF2BP3, ZEB2, ANAPC16, FAM76B, PEX3, XIAP, CTCFL, TAOK3, DIAPH2, IRF1, SIPA1L2, ZMIZ1, SIK1, GATAD1, KCNG3, CLCN5, CDK6, RAB7A, CCNY, ZNF200, TMCC3, MYO10,
ALS2, SPCS2, KDM5A, DCUN1D3, BICRAL, TBC1D12, MAP2K4, PHTF2, CELF3, FIGN, ETV1, MTPN, CRPPA, PDE4D, NUP50, MIMS1, BLOC1S2, HNRNPA2B1, RFXAP, PHF21A, SCN1A, EIF2S2, PPP2R5E, OTX2, STX7,
DLG3, ENPEP, FLRT2, PPP2CA, PPARGC1B, CD274, C9orf40, ANKIB1, ZNF148, SELENOT, GULP1, SOX11, HEATR1, ZNF322, ZFHX3, MTDH, HOMER1, MTMR6, NHLH2, KCNQ5, CAPN7, GOLGA3, ANKRD17, KPNA4, YIPF5,
ACVR2A, LIMS1, RIC8B, C4orf46, PAXBP1, PTP4A1, CREBZF, ARHGAP26, SHISA2, KLF3, TENM1, C2CD2, DUSP9, SCD5, PLAT, PRDM10, CLCN4, G6PC1, BCL9, STAG2, WIPF1, THRAP3, TFDP2, EXOC5, TRAK2,
DOT1L, HNRNPA3, PTCH1, TSHZ2, CD44, L3MBTL4, ZNF518B, SLC7A11, DPH6, TGFB2, ZFAND5, KMT2C, ZMYND11, TNKS, ARHGEF6, CUX1, IPO5, BCLAF3, IKZF1, RAB8B, PTCD3, ALG9, USP46, ELAVL1, PTPRJ,
TMTC1, ATP6V0A2, LPIN1, FRS2, TRAM2, CHD7, FRMPD4, ONECUT2, FBXO32, INTS2, MIER3, MTPAP, SLC31A1, SCN3A, KCNN3, PHLDA1, ZBTB21, MTCL2, SETD1B, MAST4, GNAI3, BRWD3, SYNCRIP, CSNK1G1, PHIP,
GOPC, DSC3, PBX2, PARM1, LPP, ANKRD22, MYT1L, TNRC6B, IKZF2, SRCIN1, FAM53B, TOR1AIP2, MAFG, GATAD2B, SLC25A30, SLC5A3, SLC23A2, RSBN1, SYT4, UBASH3B, FAM168B, ULK2, ABCA5, ATXN7L1, HBEGF,
PCGF3, RUNX1T1, ZBTB34, DYNC1LI2, NCOA1, MTMR3, ITIH5, CACUL1, IL6ST, MYO5A, DCUN1D5, MAP4K4, MCTP2, GPCPD1, ZBTB39, FNDC3B, MAF, E2F3, DENND1B, QKI, DCTN5, DOCK3, ACVR2B, MGAT4A, VAPA,
DDHD1, C11orf87, ING5, CPLX2, ZNF831, GDNF, SREK1IP1, IGF1, TNPO1, AP1S3, TCF4, DCP1A, THRB, GLIPR1, TEAD1, KPNA1, PCNX1, CCDC50, BCL11B, DNAJC3, KLHL3, STRN, RORA, SMAD4, LIFR,
CCDC71L, C1orf21, NUS1, PRTG, CAPRIN1, PURB, LCOR, SHANK2, ARK2N, HS2ST1, PDE5A, USP37, MED1, NFIA, MED12L
